# WT1 (WT1 transcription factor)

Organism: Homo sapiens
Source: TFLink, small-scale evidence

Targets (82):
- JUN (Jun proto-oncogene, AP-1 transcription factor subunit): inferred by curator [TRRUST]; PMID 20842112, 29087512
- JUNB (JunB proto-oncogene, AP-1 transcription factor subunit): chromatin immunoprecipitation assay, inferred by curator [GTRD, TRRUST]; PMID 17430890, 29087512, 27924024
- FOXD1 (forkhead box D1): chromatin immunoprecipitation assay, inferred by curator [GTRD, TRED]; PMID 27924024, 17202159
- NDRG2 (NDRG family member 2): inferred by curator [TRRUST]; PMID 29087512, 17688410
- BCL2 (BCL2 apoptosis regulator): inferred by curator [TRED, TRRUST]; PMID 17202159, 29087512, 12644474
- SNAI2 (snail family transcriptional repressor 2): inferred by curator [TRRUST]; PMID 17430890, 29087512
- UBE2I (ubiquitin conjugating enzyme E2 I): chromatin immunoprecipitation assay, inferred by curator [GTRD, TRED, TRRUST]; PMID 17202159, 29087512, 27924024, 8798754
- SOX11 (SRY-box transcription factor 11): inferred by curator [TRED]; PMID 17202159
- NUP210 (nucleoporin 210): inferred by curator [TRED]; PMID 17202159
- SRY (sex determining region Y): inferred by curator [TRRUST]; PMID 11278460, 29087512
- CHAMP1 (chromosome alignment maintaining phosphoprotein 1): chromatin immunoprecipitation assay, inferred by curator [GTRD, TRRUST]; PMID 12213901, 29087512, 27924024
- FZR1 (fizzy and cell division cycle 20 related 1): inferred by curator [TRRUST]; PMID 23945386, 29087512, 23298185
- TERT (telomerase reverse transcriptase): inferred by curator [TRED, TRRUST]; PMID 20842112, 17202159, 29087512, 18754863
- CDC73 (cell division cycle 73): chromatin immunoprecipitation assay, inferred by curator [GTRD, TRRUST]; PMID 29087512, 24257751, 27924024
- NR5A1 (nuclear receptor subfamily 5 group A member 1): inferred by curator [TRED, TRRUST]; PMID 17202159, 12130543, 29087512
- PAX2 (paired box 2): chromatin immunoprecipitation assay, inferred by curator [GTRD, TRED, TRRUST]; PMID 9916932, 9738017, 9178767, 27924024, 17202159, 29087512
- WTAP (WT1 associated protein): chromatin immunoprecipitation assay, inferred by curator [GTRD, TRED, TRRUST]; PMID 17095724, 17202159, 29087512, 27924024
- CDKN1A (cyclin dependent kinase inhibitor 1A): inferred by curator [TRED, TRRUST]; PMID 17202159, 18202757, 29087512
- CD14 (CD14 molecule): inferred by curator [TRRUST]; PMID 29087512, 9484784
- MDK (midkine): chromatin immunoprecipitation assay, inferred by curator [GTRD, TRED]; PMID 27924024, 17202159
- RPL10 (ribosomal protein L10): inferred by curator [TRED]; PMID 17202159
- TBXA2R (thromboxane A2 receptor): chromatin immunoprecipitation assay, electrophoretic mobility shift assay, inferred by curator [HTRI, TRRUST]; PMID 19067769, 29087512, 22900683
- AR (androgen receptor): inferred by curator [FANTOM4_via_DoRothEA, TRRUST]; PMID 11299720, 29087512, 9815658, 20211142
- KLKB1 (kallikrein B1): chromatin immunoprecipitation assay, inferred by curator [GTRD, TRRUST]; PMID 18631392, 29087512, 27924024
- IGF1 (insulin like growth factor 1): inferred by curator [TRRUST]; PMID 9076342, 29087512
- NOL3 (nucleolar protein 3): inferred by curator [TRED]; PMID 17202159
- CCNE1 (cyclin E1): chromatin immunoprecipitation assay, inferred by curator [GTRD, TRRUST]; PMID 29087512, 11919196, 27924024
- SLC22A6 (solute carrier family 22 member 6): inferred by curator [TRED]; PMID 17202159
- EREG (epiregulin): inferred by curator [TRRUST]; PMID 17430890, 29087512
- SLC25A21 (solute carrier family 25 member 21): inferred by curator [TRED]; PMID 17202159
- MYC (MYC proto-oncogene, bHLH transcription factor): inferred by curator [FANTOM4_via_DoRothEA, TRED, TRRUST]; PMID 17634147, 15286719, 12695333, 20211142, 17202159, 29087512 and 1 more
- CX3CL1 (C-X3-C motif chemokine ligand 1): chromatin immunoprecipitation assay, inferred by curator [GTRD, TRRUST]; PMID 17430890, 29087512, 27924024
- HSPA1A (heat shock protein family A (Hsp70) member 1A): chromatin immunoprecipitation assay, inferred by curator [GTRD, TRED]; PMID 27924024, 17202159
- CCN2 (cellular communication network factor 2): chromatin immunoprecipitation assay, inferred by curator [GTRD, TRED, TRRUST]; PMID 17202159, 10973960, 29087512, 27924024
- AMH (anti-Mullerian hormone): chromatin immunoprecipitation assay, inferred by curator [GTRD, TRED, TRRUST]; PMID 17202159, 29087512, 27924024, 11097782
- HBEGF (heparin binding EGF like growth factor): inferred by curator [TRRUST]; PMID 17430890, 22641673, 29087512
- PLXNA1 (plexin A1): inferred by curator [TRED, TRRUST]; PMID 11502835, 17202159, 29087512
- CAT (catalase): inferred by curator [TRED]; PMID 17202159
- STIM1 (stromal interaction molecule 1): chromatin immunoprecipitation assay, inferred by curator [GTRD, TRRUST]; PMID 20123987, 29087512, 27924024
- CXXC5 (CXXC finger protein 5): chromatin immunoprecipitation assay, inferred by curator [GTRD, TRRUST]; PMID 20220130, 29087512, 27924024
- IRF8 (interferon regulatory factor 8): chromatin immunoprecipitation assay, inferred by curator [GTRD, TRRUST]; PMID 20237505, 29087512, 27924024
- CDH1 (cadherin 1): chromatin immunoprecipitation assay, inferred by curator [GTRD, TRED, TRRUST]; PMID 23298185, 23945386, 27924024, 17202159, 29087512
- GLYAT (glycine-N-acyltransferase): inferred by curator [TRED]; PMID 17202159
- CKM (creatine kinase, M-type): inferred by curator [TRRUST]; PMID 8389468, 29087512
- TP53 (tumor protein p53): chromatin immunoprecipitation assay, inferred by curator [GTRD, TRED]; PMID 27924024, 17202159
- ADGRE5 (adhesion G protein-coupled receptor E5): chromatin immunoprecipitation assay, inferred by curator [GTRD, TRRUST]; PMID 22313360, 29087512, 27924024
- ITGAX (integrin subunit alpha X): chromatin immunoprecipitation assay, inferred by curator [GTRD, TRRUST]; PMID 29087512, 27924024, 9484784
- RARA (retinoic acid receptor alpha): chromatin immunoprecipitation assay, inferred by curator [GTRD, TRED]; PMID 27924024, 17202159
- ABCB1 (ATP binding cassette subfamily B member 1): chromatin immunoprecipitation assay, inferred by curator [GTRD, TRED, TRRUST]; PMID 10860921, 10392899, 27924024, 17202159, 29087512
- TGFB1 (transforming growth factor beta 1): inferred by curator [TRED]; PMID 17202159
- ETS1 (ETS proto-oncogene 1, transcription factor): chromatin immunoprecipitation assay, electrophoretic mobility shift assay, inferred by curator [GTRD, HTRI, TRRUST]; PMID 18064385, 18212735, 27924024, 20842112, 29087512, 22900683
- SLC6A6 (solute carrier family 6 member 6): chromatin immunoprecipitation assay, inferred by curator [GTRD, TRED]; PMID 27924024, 17202159
- DNMT3A (DNA methyltransferase 3 alpha): inferred by curator [TRRUST]; PMID 23042785, 29087512
- SLC22A8 (solute carrier family 22 member 8): chromatin immunoprecipitation assay, inferred by curator [GTRD, TRED]; PMID 27924024, 17202159
- EGR1 (early growth response 1): chromatin immunoprecipitation assay, inferred by curator [GTRD, TRED]; PMID 27924024, 17202159
- PODXL (podocalyxin like): inferred by curator [TRRUST]; PMID 15155752, 29087512
- MYCN (MYCN proto-oncogene, bHLH transcription factor): inferred by curator [TRED, TRRUST]; PMID 17202159, 10470095, 29087512
- CYP19A1 (cytochrome P450 family 19 subfamily A member 1): chromatin immunoprecipitation assay, inferred by curator [GTRD, TRRUST]; PMID 12213901, 29087512, 27924024
- HOXA10 (homeobox A10): chromatin immunoprecipitation assay, inferred by curator [GTRD, TRRUST]; PMID 23888944, 19017365, 29087512, 27924024
- PDGFA (platelet derived growth factor subunit A): chromatin immunoprecipitation assay, electrophoretic mobility shift assay, inferred by curator [GTRD, HTRI, TRRUST]; PMID 7535092, 27924024, 1429549, 8415628, 29087512, 22900683
- CIAO1 (cytosolic iron-sulfur assembly component 1): chromatin immunoprecipitation assay, inferred by curator [GTRD, TRED, TRRUST]; PMID 9556563, 17202159, 29087512, 27924024
- VDR (vitamin D receptor): chromatin immunoprecipitation assay, inferred by curator [FANTOM4_via_DoRothEA, GTRD, TRRUST]; PMID 23362234, 20211142, 11773605, 27924024, 29087512, 11050081
- CYP27B1 (cytochrome P450 family 27 subfamily B member 1): inferred by curator [TRED]; PMID 17202159
- NPHS1 (NPHS1 adhesion molecule, nephrin): chromatin immunoprecipitation assay, inferred by curator [GTRD, TRED, TRRUST]; PMID 15504938, 27924024, 17202159, 29087512, 23768159
- THBS1 (thrombospondin 1): chromatin immunoprecipitation assay, inferred by curator [GTRD, TRED, TRRUST]; PMID 15618543, 27924024, 15542786, 17202159, 29087512
- MYB (MYB proto-oncogene, transcription factor): chromatin immunoprecipitation assay, electrophoretic mobility shift assay, inferred by curator [GTRD, HTRI, TRED, TRRUST]; PMID 27924024, 18064385, 17202159, 29087512, 7559553, 22900683
- IL2RB (interleukin 2 receptor subunit beta): chromatin immunoprecipitation assay, inferred by curator [GTRD, TRED, TRRUST]; PMID 17202159, 29087512, 27924024, 11960373
- CTCF (CCCTC-binding factor): chromatin immunoprecipitation assay, inferred by curator [GTRD, TRRUST]; PMID 29087512, 27924024, 24534946
- U2AF2 (U2 small nuclear RNA auxiliary factor 2): chromatin immunoprecipitation assay, inferred by curator [GTRD, TRRUST]; PMID 9784496, 29087512, 27924024
- CCN3 (cellular communication network factor 3): inferred by curator [TRED, TRRUST]; PMID 11502835, 17202159, 29087512
- IGF2 (insulin like growth factor 2): chromatin immunoprecipitation assay, electrophoretic mobility shift assay, inferred by curator [GTRD, HTRI, TRED, TRRUST]; PMID 1323141, 7535092, 8634146, 27924024, 17202159, 10606246 and 2 more
- HSPA1B (heat shock protein family A (Hsp70) member 1B): chromatin immunoprecipitation assay, inferred by curator [GTRD, TRED]; PMID 27924024, 17202159
- EGFR (epidermal growth factor receptor): chromatin immunoprecipitation assay, inferred by curator [GTRD, TRED, TRRUST]; PMID 17202159, 29087512, 27924024, 9291179
- IGF1R (insulin like growth factor 1 receptor): chromatin immunoprecipitation assay, electrophoretic mobility shift assay, inferred by curator [GTRD, HTRI, TRED, TRRUST]; PMID 12444079, 11001824, 10499530, 27924024, 15345673, 17202159 and 2 more
- ODC1 (ornithine decarboxylase 1): inferred by curator [TRED, TRRUST]; PMID 17202159, 29087512, 8604351
- VEGFA (vascular endothelial growth factor A): inferred by curator [TRRUST]; PMID 17127464, 29087512, 20871039, 16572586
- CAMP (cathelicidin antimicrobial peptide): inferred by curator [TRRUST]; PMID 12213901, 29087512
- SMAD3 (SMAD family member 3): chromatin immunoprecipitation assay, inferred by curator [GTRD, TRRUST]; PMID 20842112, 29087512, 27924024
- WT1 (WT1 transcription factor): chromatin immunoprecipitation assay, inferred by curator [HTRI, TRED]; PMID 17202159, 17634147, 22900683
- VEGFB (vascular endothelial growth factor B): inferred by curator [TRRUST]; PMID 17127464, 29087512
- SOD1 (superoxide dismutase 1): chromatin immunoprecipitation assay, inferred by curator [GTRD, TRED]; PMID 27924024, 17202159
- KLK3 (kallikrein related peptidase 3): inferred by curator [TRRUST]; PMID 18631392, 29087512
